# Malalignment of the great toenail

Organism: Homo sapiens
Source: Human Phenotype Ontology gene annotations

A lateral deviation of the nail plate of the great toe along the longitudinal axis due to the lateral rotation of the nail matrix. The nail plate grows out in ridges.

Genes with this phenotype in their diseases (3):
- ATP6V1B2 (ATPase H+ transporting V1 subunit B2): DOORS syndrome (ORPHA:79500, occasional)
- KRT14 (keratin 14): Naegeli-Franceschetti-Jadassohn syndrome (ORPHA:69087, frequent)
- TBC1D24 (TBC1 domain family member 24): DOORS syndrome (ORPHA:79500, occasional)

Identifier: HP:0031282
Parent terms: is a Abnormal toenail morphology
